# Decreased level of GABA in serum

Organism: Homo sapiens
Source: DisGeNET, all sources
Class: Finding

Score 0.1 to 0.3 (6):
- A2M (alpha-2-macroglobulin)
- APP (amyloid beta precursor protein)
- HFE (homeostatic iron regulator)
- MPO (myeloperoxidase)
- NOS3 (nitric oxide synthase 3)
- PLAU (plasminogen activator, urokinase)

UMLS: C4703620
